Organism: Mus musculus
Source: CellMarker 2.0
Tissue: Trachea
Condition: normal

Marker genes (21):
- Akr1c18 (aldo-keto reductase family 1, member C18): single-cell sequencing (PMID 30069044)
- Alox15 (arachidonate 15-lipoxygenase): single-cell sequencing (PMID 30069044)
- Bpifa1 (BPI fold containing family A, member 1): single-cell sequencing (PMID 30069044)
- Ces1f (carboxylesterase 1F): single-cell sequencing (PMID 30069044)
- Chad (chondroadherin): single-cell sequencing (PMID 30069044)
- Cyp4a12b (cytochrome P450, family 4, subfamily a, polypeptide 12B): single-cell sequencing (PMID 30069044)
- Ffar4 (free fatty acid receptor 4): single-cell sequencing (PMID 30069044)
- Gabrp (gamma-aminobutyric acid type A receptor subunit pi): single-cell sequencing (PMID 30069044)
- Gsto1 (glutathione S-transferase omega 1): single-cell sequencing (PMID 30069044)
- Hp (haptoglobin): single-cell sequencing (PMID 30069044)
- Lypd2 (Ly6/Plaur domain containing 2): single-cell sequencing (PMID 30069044)
- Mgat3 (mannoside acetylglucosaminyltransferase 3): single-cell sequencing (PMID 30069044)
- Mgst1 (microsomal glutathione S-transferase 1): single-cell sequencing (PMID 30069044)
- Pon1 (paraoxonase 1): single-cell sequencing (PMID 30069044)
- Scgb1a1 (secretoglobin, family 1A, member 1): single-cell sequencing (PMID 30069044)
- Scgb3a2 (secretoglobin, family 3A, member 2): single-cell sequencing (PMID 30069044)
- Selenbp1 (selenium binding protein 1): single-cell sequencing (PMID 30069044)
- Sftpa1 (surfactant associated protein A1): single-cell sequencing (PMID 30069044)
- Sftpd (surfactant associated protein D): single-cell sequencing (PMID 30069044)
- Tst (thiosulfate sulfurtransferase, mitochondrial): single-cell sequencing (PMID 30069044)
- Wfdc1 (WAP four-disulfide core domain 1): single-cell sequencing (PMID 30069044)

Cell type: Clara cell, Trachea
Cell Ontology: CL:0000158
Papers: A revised airway epithelial hierarchy includes CFTR-expressing ionocytes. Nature 2018 (PMID 30069044)
